Organism: Homo sapiens
Source: ChEA3 tissue library, prostate
Content: genes co-expressed with the factor in samples of this tissue

Co-expressed genes (300):
CIMIP2B, CA1, DLX6, IGKV5-2, GYPB, HEY2, COL11A2, LVRN, DEFA3, GPIHBP1, RPL23AP84, DEFA1, AF186192.5, DEFA4, RP3-395C13.1, DEFT1P, TRH, RP5-1003J2.4, RP11-148O7.2, CFAP144P2, RP11-12N13.1, RP11-541E12.1, MTND4P8, TRBJ2-3, AC013429.4,
AC100821.1, TRBV7-7, MTCO1P5, AC093166.1, CTD-2290C23.1, RP11-359H3.1, RP11-492M19.3, IGKV2D-30, KB-1073A2.1, YR211F11.2, RP11-87N24.1, PRL, MAPRE1P3, OR6K5P, MTCO1P29, CLPSL1, RP11-790J24.2, BOLA2P3, RPL7L1P8, IGKV3D-11, MRPL9P1, TRGJP1, AC010731.6, RP11-132M7.2, SIT1,
CTD-2182N23.1, HTR3C, TRGVA, TUBB3P1, RP11-274B21.5, RP13-347D8.7, RP11-43P8.2, CTC-451A6.5, CTD-2278B20.1, RP1-153P14.3, OR2A5, TERF1P5, COL1A2, MTCO1P8, RP3-329A5.1, RP11-552E4.3, KCNK17, AC024162.2, AC083822.2, RP1-66H9.1, RP11-578O24.2, SPCS2P3, NKX6-3, BOLA3P4, HCRTR2,
SPP1, AC005237.2, CICP10, POM121L4P, PHKG1P2, EIF4BP4, SLC6A18, TRBV7-8, GTF2A1L, AC072052.7, HMGB1P17, MEPE, RP11-350G8.4, LYPD2, KRT8P30, RP11-311H10.7, RPSAP43, RP11-241J12.1, AC093084.1, TRPC7, RP11-208G20.3, RP4-778K6.1, RP11-357G3.2, RP11-485M7.1, RP11-53M11.5,
HTR1E, FAUP2, HMGN2P24, RP11-458I4.2, DEFA1B, RP5-1047A19.6, RP11-62G11.1, RPS3AP14, TIMD4, SPACDR, DNAJC19P8, RP11-220I1.4, ARL4AP2, RPS23P9, RP11-1396O13.1, CTA-313A17.5, PRSS35, HNRNPA1P22, OR7E100P, RP11-480N24.4, CCN4, RP3-382I10.3, RPL36AP29, NDUFB4P1, RP11-12D24.6,
MRPL42P2, RP1-13D10.2, KLF4P1, AC125634.1, AC008264.4, RP11-674E16.1, RP11-678D18.1, CTB-152G17.5, AC004840.8, C2orf78, AC004945.1, RP11-802O23.4, EPO, RP11-467H10.1, RP11-402L5.2, OR7E154P, TRGVB, ENPP7P11, RP11-392O18.2, TRBV28, ANKRD66, GPR20, RPS14P4, RP3-340B19.2, RBM22P4,
RP11-346C16.1, NEUROG2, LAGE3P1, IGKV1D-12, RP11-193I22.2, RP5-933K21.2, RP4-744I24.4, WDR86, IGKV2-38, CCDC152, RP11-346C16.2, AL772307.1, LRRIQ4, RIPPLY2, RP3-418A9.3, RPS26P21, RP11-374M1.11, PDLIM1P4, PPP1R2B, RP11-588L15.1, PCOLCE, HOXA10-HOXA9, RPSAP47, PGM5P4, RP5-966M1.5,
RP11-265B8.5, PGAM1P6, ENPP2, RPL12P25, RP11-974F13.1, MCCD1, PKMP3, CCT7P1, CAMP, AC023271.1, OR2A13P, FGF17, AL121657.4, RP11-17P16.2, RP11-333E13.2, RP11-71H17.1, OR7E125P, RP11-432B6.1, TRIM50, RP11-20L24.1, OR2S1P, BRAFP1, RP11-12A2.1, RP11-577H5.1, RPL29P19,
RP1-97D16.1, LTO1P1, RPL29P11, AC104057.1, SNRPCP3, RP11-501M7.1, ZBTB8OSP1, PTPRD, IBSP, RP11-537I16.2, RP11-46B11.2, RP11-651P23.2, GTF2IRD1P1, SUGCT, SPACA3, MEGF10, KRT8P31, CTC-756D1.1, SPDYE17, CRYGN, RP11-844G16.1, AC096579.13, SEPTIN14P2, SLC10A5P1, LRRC15,
DMP1, RP11-405L18.4, LUZP6, HRCT1, OR13J1, ENPP1, SHISAL2B, RP11-374M1.9, RPSAP9, AC010468.1, RP11-648L3.1, PURG, RP11-446H18.1, CCN6, OR1F12P, TMEM270, UNC93A, RP13-580B18.1, TREM2, CTD-2339M3.1, NME8, GTF2IP23, TUBB4BP2, SOX17, SLURP1,
FBLL1, SPARC, RP11-154P18.2, KCNMB3P1, MEP1A, RP11-592P9.3, CNTNAP3P5, RP5-874C20.7, TIFAB, APOM, AC108479.2, PRDX1P1, ADAMDEC1, RP11-277I20.3, IGKV2D-28, SVOPL, LY6H, CTB-2L9.1, TEX44, LY96, AC009014.3, CRIP3, CLPS, AC132008.1, RPS24P6,
C8orf48, TRGV6, AC017035.2, PNOC, ASS1P12, ZNF602P, HBB, OMD, CLDN22, CLEC5A, UNC5CL, PRR18, OPN1SW, RPL23AP25, RP11-367G18.2, PCDHB17P, ATP6V1G2, AC012512.1, WNT16, PPT2-EGFL8, RP11-475I24.1, RP11-379K17.9, RPSAP29, PRG3, MDGA1

Transcription factor: DLX5 (distal-less homeobox 5)
